# peptide hormone binding (GO:0017046)

Organism: Gallus gallus
Source: miEAA, GO Annotations indirect mature

microRNAs (1):
- gga-miR-146b-3p
